immunodeficiency 82
Xenopus tropicalis, Alliance of Genome Resources disease annotations

A primary immunodeficiency disease that is characterized by recurrent infections with various organisms, as well as noninfectious inflammation manifest as lymphocytic organ infiltration with gastritis, colitis, and lung, liver, CNS, or skin disease and and that has material basis in heterozygous mutation in the SYK gene on chromosome 9q22.

Identifier: DOID:0061053
Synonyms: IMD82; immunodeficiency 82 with systemic inflammation
Parent terms: is a autosomal dominant disease; is a primary immunodeficiency disease; is a Inflammation
Evidence codes: IEA electronic annotation

Associated genes (1):
- syk (spleen tyrosine kinase): implicated via orthology, IEA based on SYK (Hsa)
